GO term: type B pancreatic cell proliferation
Species: Homo sapiens
Database: Gene Ontology annotations
Description: The multiplication or reproduction of pancreatic B cells, resulting in the expansion of an pancreatic B cell population. Pancreatic B cell are cells of the pancreas that secrete insulin.
Identifier: GO:0044342
Synonyms: pancreatic B cell proliferation; pancreatic beta cell proliferation
Parent terms: is a epithelial cell proliferation
Aspect: biological process
Evidence codes: IDA direct assay; IEA electronic annotation; ISS sequence or structural similarity

Genes annotated directly (6):
- BAD (BCL2 associated agonist of cell death): involved in, ISS
- BGLAP (bone gamma-carboxyglutamate protein): involved in, ISS
- BTBD10 (BTB domain containing 10): involved in, ISS
- CCN3 (cellular communication network factor 3): involved in, ISS; IEA
- NKX6-1 (NK6 homeobox 1): involved in, ISS; IEA
- SERPINB1 (serpin family B member 1): involved in, IDA PMID:26701651

Shown not to apply (1):
- ANGPTL8 (angiopoietin like 8): involved in, IDA PMID:25417115
